Gene list: protein-processing-post-translational
Species: Homo sapiens
Database: Harmonizome dataset Phosphosite Textmining Biological Term Annotations
Set type: biological term
Association: protein-biological term associations by occurrence of biological term in abstracts of publications describing phosphosite on protein
Measurement: association by text-mining

Genes (624):
IBSP, ARAP3, DLG1, GPSM3, MLXIPL, KIT, ACO2, PRKCZ, OTUD5, GAST, TFAM, PTPN18, EIF2B5, PRKAB2, SOD1, TRPC6, RUNX1, EEF1D, PHKB, CCR5, SULT2B1, PTK2, FBXO5, BSN, ZAP70,
SLC6A12, NFKB1, TERF2, SCN8A, DNMT1, PTPN6, BIRC5, NECTIN2, MAX, CFL1, VCP, CEBPB, RBM8A, CHGA, AANAT, PRKACA, STMN1, POU4F1, PRKRA, PDE6G, CHEK1, CRY1, CUL5, MAPK8, FOXC1,
BRAF, EIF4EBP1, MYBPC3, CDC25A, PRL, H3-3A, PLD2, ARHGDIA, H3-3B, CENPU, BCL2L11, FOSL1, JAK2, NR5A1, MAFA, AR, SHC1, ERBB2, PTPRB, DAXX, INPP5D, PRKAR2A, FGF2, AICDA, TIAM1,
CASP8, EPB41, MAP2K2, ETV1, NOL3, CCND1, PLN, GH1, PENK, PDLIM4, GCM1, ASIC1, NPM1, PPP1R16B, CST4, WASF3, OGG1, CRYAB, F9, MAPKAPK5, PXN, MEF2C, GRM1, RAD52, ASF1B,
DOCK1, LEPR, RRM2, ACACA, RELB, PAX3, HMGA1, MLH1, HTT, PLEKHG5, PGR, KRT8, MACROH2A1, ESR2, GRIN2B, PRKD1, UBTF, TEK, PRDX6, BRCA2, RPS6KA3, MIF, FPR1, PRKCB, EYA3,
NEDD4L, GSK3A, GDPD5, HSPB1, HGS, INSR, EPAS1, PLCG1, CDC25C, BMF, SUMO1, SRC, KLC1, CLTC, SFN, PRH2, SLC5A6, FDX1, GYS1, SH3KBP1, APPL1, ACE, MECP2, TP73, JUN,
TNNT2, HMGN1, PTMA, RNF20, CANX, CALM1, RAG2, CACNA1C, FOXL2, CREB1, RAPGEF1, GSTP1, CD34, MMP14, DLG4, DNM1L, CDK5R1, CRYAA, TTN, DMTN, TOPORS, STAT6, TRPV1, NR1I2, BACH2,
DLG2, RB1, VDR, TEAD1, PTPRH, ABCA4, CENPA, INPPL1, SIRT2, PARVA, PDX1, CAV1, MAPT, MIP, SGO1, NOS1, CDH13, CDK5, MXD1, MSX2, PPP1R12A, CCNE1, FXYD1, SLC4A1, CASR,
SMAD6, MYL12B, LCP2, BAD, POLD3, NCOR2, GAL, VIM, DAB2IP, MYOZ2, SDC1, SMN1, AURKA, PKLR, EWSR1, SORBS3, CSF1R, KATNA1, SOD2, G3BP1, NCOA3, ITPR1, TP53, CDKN1A, MAGEA11,
PRKAR1A, GTF2IRD1, HES1, PPP1R14A, DCK, REM2, DAPP1, SIRT1, KLF1, MARCKS, SCN10A, GEM, SSB, CDH5, CD247, TH, POLR2A, HSP90AA1, TRHR, MAPRE3, CD84, H2AC4, PRKAA1, RELA, NIBAN1,
YES1, CSNK2B, CLOCK, TTI1, CYP3A4, RYR2, CD19, USP8, FURIN, CTNNB1, LYL1, MCTS1, LIMK1, GAD2, AATF, MAPK12, KAT2A, ADD2, RASSF1, KAT7, AHR, SNRNP70, AKAP12, ATRIP, SNAP23,
SP1, STATH, ITGA4, MDM4, TGFB1I1, PEA15, JAK3, APC, MCC, CASP9, AHSG, IKBKB, NME1, SULT4A1, GAP43, NOP58, RMDN3, ATM, MAP2, PDPK1, FEN1, RUNX2, CRTC2, RAD51, ENG,
IGFBP1, ANP32B, TPT1, HMGN2, PINK1, RPA2, STAM2, PSMA3, ATF2, MAPK14, RIOK2, GCH1, ITGB3, MYB, SPRY2, CTBP1, RRAD, TELO2, CRY2, GATA1, MUTYH, H2BC27P, ESR1, PECAM1, CHRNA4,
HNRNPD, IGFBP6, GLI3, IRS1, IGFBP2, SHC3, UBE2J1, CHUK, CASS4, RANGAP1, USP7, PAH, FMR1, PRKN, ATF7, IL9R, BMP15, EPOR, CREM, OTUB1, BBC3, COX4I1, NF2, RGS13, RNF40,
STAT3, PRKD2, FCRL4, ATP5PD, REM1, RPS6, TNNI3, PPARGC1A, BCL10, IRF8, CTPS1, BNC1, IGFBP5, SDHA, DTL, SLBP, SPHK2, ELK1, RET, AKT1S1, FER, RHOB, XRCC4, EIF4E, FANCE,
STAT1, PRH1, MAPKAPK2, EGFR, CRK, CASK, DAG1, ESRRA, OCLN, MOS, NPHS1, STAT2, DARS1, EIF2S1, PDIA3, SPTLC1, KRT17, KDR, MAPK3, ALK, EIF4EBP2, PITPNM1, HIF1A, NRIP1, PDHA1,
HDAC1, EEF1B2, DPYSL2, GLIS2, PIN4, H2BC15, WWOX, PRDX1, BTK, STAT5A, PRKCA, E2F1, PDGFRB, DOK1, MKLN1, MDM2, SGK3, CCNE2, MAPK1, DAPK3, LCK, KRT18, MYLK, LIG1, GRIN2A,
NFE2L2, CHEK2, NOS3, LGALS3, NLRC4, ORC2, RBBP8, MAP2K1, SSTR2, VASP, RBL1, MYBL2, CNP, FBXW8, CSF3R, PER2, CLU, SIAH2, HSPB6, H3C1, SIK2, APBB2, MPIG6B, CAMK4, SLC40A1,
ASS1, ATP7A, TTK, TARDBP, STAG2, DNAJC5, CIITA, CDKN1B, STAM, SLC25A4, ATF4, USF1, NBN, MTOR, CALD1, TFEB, PTTG1IP, SLC5A5, RAF1, TRIOBP, ATIC, PTPRO, ATP4A, STK17B, PRKCD,
EFNB1, MLC1, PPP2CA, PNPLA2, HDAC2, H2AX, APP, ADAM17, CDK1, RNF2, TP63, IKBKG, BCL2, FOS, FLT1, TINF2, MTHFR, RPS6KA1, HMGB1, PHB1, ZC3HC1, HNF4A, PPP1R1A, SNCAIP, MBP,
HDGF, ANXA1, IKZF1, PAK1, SERPINB5, AHCYL1, YWHAZ, PINX1, BDKRB2, APLF, FOXO3, LY6G6F, KAT5, ABL1, TDP1, GRM7, UIMC1, GSK3B, GRIA2, IL1A, PAK2, PIP5K1B, RAB11A, STAR, SPI1,
CBL, FOXG1, CFLAR, SNCA, H2BC1, NR3C1, PIP4K2A, NTRK2, MAF, H2BC3, NCOA2, C5AR1, GIT1, SREBF1, PCBP1, ASF1A, MEF2D, PSEN2, ELF3, CDCA8, RCC1, CDC25B, ENO1, BORA, PSEN1,
TIRAP, SLC9A3, DOK2, CDX2, CHGB, WEE1, NGEF, SMARCD3, SNAP91, CAMK2B, ELAVL1, PGRMC1, FANCG, RIGI, SRF, HSF1, KCNMA1, MVB12B, MCL1, CEBPA, PDCL, TAL1, MYC, POU5F1, CD6,
PML, GRIA1, SYN1, TRIM28, BMAL1, CYP1A1, SLC25A5, PRKAB1, NR4A1, PTK2B, ZFP36, FOXO1, PLK1, HNRNPL, MKNK1, SNAI1, TWIST1, PDE6H, JUNB, NANOG, BAK1, SDC2, DNM1, PSMA7, COL1A1,
NFKBIA, CSN1S1, MARK3, CERK, LCN1, GLO1, SPTA1, SOX2, HRAS, RGS16, CCND2, ADD1, CFTR, RPS6KB1, CAMK2A, NFKB2, KCNQ1, PTPRE, IRF3, TCF3, SYP, CBX3, AKT1, HDAC7
